Organism: Homo sapiens
Source: Harmonizome
Disease- or phenotype-causing gene mutations for heritable human diseases or phenotypes curated from biomedical publications

joubert syndrome 4: NPHP1
clopidogrel, impaired responsiveness to: CYP2C19
hypochondroplasia: FGFR3
  An osteochondrodysplasia that has_material_basis_in mutation in the FGFR3 gene which affects ossification of cartilage and results_in short limb dwarfism. (Human Disease Ontology, DOID_0080041)
transient bullous of the newborn: COL7A1
{stature qtl 12}: STQTL12
noonan syndrome 3: KRAS
cystinuria: SLC3A1, SLC7A9
  An amino acid metabolic disorder that involves the formation of cystine stones in the kidneys, ureter, and bladder. (Human Disease Ontology, DOID_9266)
meckel syndrome 1: MKS1
adenylosuccinase deficiency: ADSL
  Adenylosuccinate lyase deficiency, also called adenylosuccinase deficiency, is an autosomal recessive inherited disorder of purine metabolism. Clinical signs are non-specific and include psychomotor retardation, epileptic seizures, and behavioral disorders similar to autism. All of these may be associated with growth retardation and amyotrophy. (Orphanet Rare Disease Ontology, Orphanet_46)
{hepatitis c virus, response to therapy of}: IFNG
bruck syndrome 2: PLOD2
branchiootorenal syndrome 2: SIX5
aromatase excess syndrome: CYP19A1
analbuminemia: ALB
retinitis pigmentosa 20: RPE65
retinitis pigmentosa 26: CERKL
retinitis pigmentosa 13: PRPF8
klippel-feil syndrome 2: MEOX1
brugada syndrome 3: CACNA1C
nestor-guillermo progeria syndrome: BANF1
[beta-glycopyranoside tasting]: RCBTB1
retinitis pigmentosa 14: TULP1
carotid intimal medial thickness 1: PPARG
urofacial syndrome 1: HPSE2
dandy-walker syndrome: DWS
  OMIM mapping confirmed by DO. [SN]. (Human Disease Ontology, DOID_2785)
alstrom syndrome: ALMS1
  An autosomal recessive disease that is characterized by multiorgan dysfunction. The key features are childhood obesity, blindness due to congenital retinal dystrophy, and sensorineural hearing loss with autosomal recessive inheritance and has_material_basis_in mutations in the ALMS1 gene. (Human Disease Ontology, DOID_0050473)
neurofibromatosis-noonan syndrome: NF1
urofacial syndrome 2: LRIG2
erythrokeratodermia variabilis et progressiva: GJB3
retinitis pigmentosa 64: CFAP418

Collection: OMIM Gene-Disease Associations
